# Breast_Chen06_56genes

Organism: Homo sapiens
Source: GeneSigDB
Tissue: Breast
Study organism: Human
Platform: affy_U133Plus2
Source paper: PMID 16951191, Table31

Table 3. Oncogenes and tumor suppressors induced by RAR ligands

Genes (56):
- ATF3 (activating transcription factor 3)
- BATF (basic leucine zipper ATF-like transcription factor)
- BHLHE40 (basic helix-loop-helix family member e40)
- BTG1 (BTG anti-proliferation factor 1)
- BTG2 (BTG anti-proliferation factor 2)
- CDKN2B (cyclin dependent kinase inhibitor 2B)
- CEACAM1 (CEA cell adhesion molecule 1)
- CLU (clusterin)
- CXCL8 (C-X-C motif chemokine ligand 8)
- CXCR4 (C-X-C motif chemokine receptor 4)
- DDIT3 (DNA damage inducible transcript 3)
- EDN1 (endothelin 1)
- EI24 (EI24 autophagy associated transmembrane protein)
- ELF3 (E74 like ETS transcription factor 3)
- FBLN5 (fibulin 5)
- FGF13 (fibroblast growth factor 13)
- FGFR2 (fibroblast growth factor receptor 2)
- FOXO3 (forkhead box O3)
- GABBR1 (gamma-aminobutyric acid type B receptor subunit 1)
- GADD45G (growth arrest and DNA damage inducible gamma)
- GDF15 (growth differentiation factor 15)
- GSN (gelsolin)
- HIPK2 (homeodomain interacting protein kinase 2)
- HOXA1 (homeobox A1)
- HTRA1 (HtrA serine peptidase 1)
- IGFBP3 (insulin like growth factor binding protein 3)
- IGFBP6 (insulin like growth factor binding protein 6)
- IRF1 (interferon regulatory factor 1)
- JAG1 (jagged canonical Notch ligand 1)
- JUN (Jun proto-oncogene, AP-1 transcription factor subunit)
- KLF6 (KLF transcription factor 6)
- LIMA1 (LIM domain and actin binding 1)
- LYN (LYN proto-oncogene, Src family tyrosine kinase)
- MARCKS (myristoylated alanine rich protein kinase C substrate)
- MDM2 (MDM2 proto-oncogene)
- MITF (melanocyte inducing transcription factor)
- NBL1 (NBL1, DAN family BMP antagonist)
- NKX3-1 (NK3 homeobox 1)
- PDCD4 (programmed cell death 4)
- PDGFC (platelet derived growth factor C)
- PHLDA1 (pleckstrin homology like domain family A member 1)
- PLA2G2A (phospholipase A2 group IIA)
- PPARG (peroxisome proliferator activated receptor gamma)
- PRSS8 (serine protease 8)
- PSAP (prosaposin)
- RGCC (regulator of cell cycle)
- S100P (S100 calcium binding protein P)
- SIX1 (SIX homeobox 1)
- SOD2 (superoxide dismutase 2)
- SOX9 (SRY-box transcription factor 9)
- SULF1 (sulfatase 1)
- TGFA (transforming growth factor alpha)
- TGFB2 (transforming growth factor beta 2)
- TGFBI (transforming growth factor beta induced)
- TGM2 (transglutaminase 2)
- VHL (von Hippel-Lindau tumor suppressor)
